Cell type: Progenitor cell, Breast
Species: Homo sapiens
Database: CellMarker 2.0
Papers: A developmentally regulated inducer of EMT, LBX1, contributes to breast cancer progression. Genes & development 2009 (PMID 19651985) | Telomerase-immortalized human mammary stem/progenitor cells with ability to self-renew and differentiate. Proceedings of the National Academy of Sciences of the United States of America 2010 (PMID 20660721) | Profiling of normal and malignant breast tissue show CD44high/CD24low phenotype as a predominant stem/progenitor marker when used in combination with Ep-CAM/CD49f markers. BMC cancer 2013 (PMID 23768049) | Estrogen receptor, progesterone receptor, interleukin-6 and interleukin-8 are variable in breast cancer and benign stem/progenitor cell populations. BMC cancer 2014 (PMID 25269750)
Tissue: Breast
Condition: normal

Marker genes (6):
- ITGB1 (integrin subunit beta 1): reported as CD29; experiment (PMID 20660721)
- CKAP4 (cytoskeleton associated protein 4): experiment (PMID 20660721)
- ITGA6 (integrin subunit alpha 6): reported as CD49f; experiment (PMID 20660721, 23768049, 25269750)
- EPCAM (epithelial cell adhesion molecule): experiment (PMID 23768049)
- CD24 (CD24 molecule): experiment (PMID 19651985, 23768049, 25269750)
- CD44 (CD44 molecule (IN blood group)): experiment (PMID 19651985, 20660721, 23768049)
